ZNF570 (zinc finger protein 570)
Homo sapiens, ChEA3 tissue library, lung

Content: genes co-expressed with the factor in samples of this tissue

Co-expressed genes (300):
ZNF268, LLNLF-187D8.1, TRIM72, BCDIN3D, ZNF333, ZNF70, MARVELD3, U2AF1L4, MOGAT3, TRIM41, TNFRSF13C, ZNF546, KCNJ3, RP5-994D16.11, KIAA1210, PGBD4, LRRC37A, NR6A1, RP11-334E6.2, AC000367.1, ARID3A, RP11-113I24.1, TIMM50, ACVR2A, FAM234B,
SYT14, DCUN1D3, PDE11A, KLHL30, RP11-93O17.2, PCNX2, SLC2A4, TTC39C, ZNF100, EFR3B, KLLN, PDGFA, CNR2, PPM1N, PPARA, HMGN1P14, SULT1A1, CNKSR2, ZNF527, ERCC4, ENPP1, FAM110B, TOX4, SLC30A7, MYOG,
GRIN2A, RSRC1, GPR85, DR1, SLC60A2P1, FBXL17, PCDHB1, OSBPL6, ZNF280B, FADS3, SDC3, SLC3A1, CYCSP35, GPLD1, RNASEH2B, PRCP, FGF8, SPATA17, SCUBE1, RBM22P2, COL19A1, ZNF578, GPATCH2, MTHFD2P1, RP11-43P5.1,
DPP6, PIGX, CADPS, SLC4A1, GRM3, RP11-451G4.2, SLC17A8, NTNG1, UBTFL9, CACNA1A, WIPF3, RPGRIP1, MIA2, AMER3, TIAL1, C10orf67, KXD1, CRPPA, ACVR2B, ZNF483, ZDHHC15, SUZ12P1, PRKN, PRLHR, ZSWIM1,
NOX4, ZNF652, PAK3, BTBD9, DNASE1, WNT3, PIAS2, CHST5, ANKS1B, GPALPP1, TRIM59, SLITRK5, RAD51C, GPR35, RSKR, PAX5, AL513523.1, AL513523.2, AC073055.2, FGF18, SLC26A4, RBFOX3, SPATA4, COMMD4, ADH6,
SHOX, USP49, PTGIR, RP11-473P24.2, MRPS23, ZNF26, NMD3, RP11-111M22.2, CCNC, PDZD7, GCNT4, DCLRE1C, TRPM4, MIXL1, PLD5, FAM184B, CACNG2, RP4-569D19.5, NLGN3, PLEKHA3, RP11-354K4.1, RALYL, EFCAB11, HNRNPA1P40, AC091493.1,
KANK1, ZNG1E, INTS6, NKX3-1, FBXO48, HAUS5, SLC25A45, TRIM45, ZNHIT1, CT55, ADNP, BAP1, ZNF320, ZNF778, MEMO1, HSP90AB7P, DAW1, RP11-503N18.5, USF1, AP1M1, NEUROD1, CTSLP2, EMX2, ZNF419, KCNMB1,
ICA1L, PCDHGA10, SLC36A2, GTF2H5, SEPTIN14, LRRC4C, SSH1, CELF4, RAD52, RP11-484L7.1, CPEB1, SPMIP5, STXBP4, OR5H1, AHDC1, MDGA2, PARD6B, CEP41, ATP1B2, MARVELD2, PCDH9, NEK8, GABBR2, FMR1, FGF12,
ZNF891, ZNF426, BAG4, XKR4, GDPGP1, SHROOM1, SERAC1, TIPE1, PPIL6, CACNA1E, DPF3, FEM1A, AC083899.1, AC073072.6, MIMS1, ATP5F1A, FAM124A, RHD, TWIST1, ANKS4B, OR4A4P, ZNF506, C3orf70, NOG, ME2,
ZNF66, ZC2HC1C, KLF2P4, CTD-2369P2.10, RBM23, DAAM1, PLCE1, RAD54L2, THAP5, THRB, RP11-820K3.2, RP1-34L19.1, CCR4, TCEANC2, CAMK2B, RAB2B, LDB3, LGI1, STK31, TRAF3IP2, RP11-321E2.2, ZNF557, C1DP3, SRCIN1, METTL16,
ZNF969P, SPATA31D5P, SENP2, VDAC1P8, HNRNPA1P54, METTL2A, NANOG, TRABD2A, CDKAL1, ATP6V0A2, DENND4A, RBMXL3, PDYN, NOCT, USP17L7, SLITRK1, RRN3P3, SLC25A48, MYO9A, MYO15A, NPFFR1, GPR83, LPIN3, NUDT6, TCEANC,
LYPD4, GRIN2B, TMEM68, SLX4IP, COA6, RPGRIP1L, ABC7-42418200C9.1, TTC7B, ABCD1P5, BROX, MYH7B, KBTBD7, BTBD7P1, RNF150, BPNT1, MIR1915HG, CDKL1, CD47, NLRP8, CT47A12, CDC20B, GSTM3, COMP, KSR2, UBE2D4
